Organism: Mus musculus
Source: Gene Ontology annotations
Aspect: molecular function
Evidence codes: IEA electronic annotation; ISO sequence orthology

Genes annotated directly (1):
- Htr4: enables, IEA; ISO

Genes annotated directly: enables, ISO (10):
Htr6, Htr1f, Htr1b, Htr2c, Htr1a, Htr1d, Htr5a, Htr2b, Htr7, Htr2a

Further genes annotated to more specific terms (2):
Htr3b, Htr3a

GO term: serotonin receptor activity
Combining with the biogenic amine serotonin and transmitting a signal across a membrane by activating some effector activity. Serotonin (5-hydroxytryptamine) is a neurotransmitter and hormone found in vertebrates and invertebrates.
Identifier: GO:0099589
Parent terms: is a transmembrane signaling receptor activity
Child terms with annotated genes: serotonin-gated monoatomic cation channel activity (2)
